Organism: Rattus norvegicus
Source: Gene Ontology annotations
Aspect: molecular function
Evidence codes: IBA biological aspect of ancestor; IEA electronic annotation; ISO sequence orthology; ISS sequence or structural similarity

Genes annotated directly (2):
- Carm1 (coactivator-associated arginine methyltransferase 1): enables, ISS; IEA; ISO
- Mettl23 (methyltransferase 23, arginine): enables, ISS; IBA; ISO

GO term: histone H3R17 methyltransferase activity
Catalysis of the reaction: S-adenosyl-L-methionine + (histone H3)-arginine (position 17) = S-adenosyl-L-homocysteine + (histone H3)-N-methyl-arginine (position 17). This reaction is the addition of a methyl group to the arginine residue at position 17 of histone H3.
Identifier: GO:0035642
Synonyms: histone methylase activity (H3-R17 specific); histone methyltransferase activity (H3-R17 specific); histone-arginine N-methyltransferase activity (H3-R17 specific); histone-H3R17 methyltransferase activity
Parent terms: is a protein-arginine N-methyltransferase activity; is a histone H3 methyltransferase activity
